microRNA set: GO0000403 y form dna binding
Species: Homo sapiens
Database: miEAA, miRWalk GO mature

microRNAs (13):
- hsa-miR-18a-3p
- hsa-miR-155-5p
- hsa-miR-15a-5p
- hsa-miR-16-5p
- hsa-miR-326
- hsa-miR-1-3p
- hsa-miR-101-3p
- hsa-miR-17-5p
- hsa-miR-92a-3p
- hsa-miR-183-5p
- hsa-miR-345-5p
- hsa-miR-92b-3p
- hsa-miR-21-5p
